Phenotype: resistance to chemicals: decreased (latrunculin B)
Species: Saccharomyces cerevisiae S288C
Database: Saccharomyces Genome Database phenotype annotations
Parent terms: is a resistance to chemicals: decreased

Genes whose perturbation gives this phenotype (5):
- AIM14 (putative metalloreductase): null, classical genetics, treatment with 0.4 mM H2O2 reverses F-actin cable defect caused by latrunculin PMID:22586098
- PAC10 (tubulin-binding prefolding complex subunit PAC10): null, classical genetics, 2.64 fold greater sensitivity than wild type cells PMID:16415341
- RCY1 (Rcy1p): null, large-scale survey PMID:10407277
- TLG2 (t-SNARE syntaxin TLG2): null, large-scale survey PMID:10407277
- WHI3 (mRNA-binding protein WHI3): null, classical genetics PMID:19440046
